Organism: Rattus norvegicus
Source: Gene Ontology annotations
Aspect: biological process
Evidence codes: IBA biological aspect of ancestor; IDA direct assay; IEA electronic annotation; ISO sequence orthology

Genes annotated directly (2):
- Npm1 (nucleophosmin 1): involved in, IDA PMID:9742256
- Bop1 (BOP1 ribosomal biogenesis factor): involved in, IEA; ISO

Genes annotated directly: involved in, IBA (5):
- LOC120097744 (60S ribosomal protein L37-like)
- Nol9 (nucleolar protein 9)
- Rpl37l1 (ribosomal protein L37-like 1)
- Rpl37l4 (ribosomal protein L37 like 4)
- Rpl37 (ribosomal protein L37)

GO term: cleavage in ITS2 between 5.8S rRNA and LSU-rRNA of tricistronic rRNA transcript (SSU-rRNA, 5.8S rRNA, LSU-rRNA)
Endonucleolytic cleavage within ITS2 between the 5.8S rRNA and the LSU-rRNA of an rRNA molecule originally produced as a tricistronic rRNA transcript that contained the Small SubUnit (SSU) rRNA, the 5.8S rRNA, and the Large SubUnit (LSU) rRNA, in that order, from 5' to 3' along the primary transcript.
Identifier: GO:0000448
Synonyms: cleavage in ITS2 of tricistronic rRNA transcript to separate 5.8S and LSU rRNAs (SSU-rRNA, 5.8S rRNA, LSU-rRNA)
Parent terms: is a endonucleolytic cleavage of tricistronic rRNA transcript (SSU-rRNA, 5.8S rRNA, LSU-rRNA); part of maturation of LSU-rRNA from tricistronic rRNA transcript (SSU-rRNA, 5.8S rRNA, LSU-rRNA); part of maturation of 5.8S rRNA from tricistronic rRNA transcript (SSU-rRNA, 5.8S rRNA, LSU-rRNA)
